Organism: Danio rerio
Source: Gene Ontology annotations
Aspect: molecular function
Evidence codes: IEA electronic annotation

Genes annotated directly (1):
- stt3b (STT3 oligosaccharyltransferase complex catalytic subunit B): enables, IEA

GO term: oligosaccharyl transferase activity
Catalysis of the transfer of a oligosaccharyl group to an acceptor molecule, typically another carbohydrate or a lipid.
Identifier: GO:0004576
Synonyms: oligosaccharide transferase activity
Parent terms: is a hexosyltransferase activity
Child terms with annotated genes: dolichyl-diphosphooligosaccharide-protein glycotransferase activity (1)
